Organism: Gallus gallus
Source: Gene Ontology annotations
Aspect: molecular function
Evidence codes: IEA electronic annotation

Genes annotated directly (1):
- IL1R2 (interleukin 1 receptor type 2): enables, IEA

GO term: interleukin-1 binding
Binding to interleukin-1.
Identifier: GO:0019966
Synonyms: IL-1 binding
Parent terms: is a growth factor binding; is a cytokine binding
